# HP_INFERIOR_CEREBELLAR_VERMIS_HYPOPLASIA

Organism: Homo sapiens
Source: MSigDB 2026.2.Hs, Human Phenotype Ontology

Inferior cerebellar vermis hypoplasia. Underdevelopment of the inferior portion of the vermis of cerebellum. [https://orcid.org/0000-0002-0736-9199, PMID:16580298]

Members (18):
PIEZO2, ACBD6, EBF3, KIAA0753, GRM1, ASXL3, MED11, KLHL20, L1CAM, PTBP1, TRAPPC9, MDH1, INTS1, GEMIN4, BRF1, VLDLR, BMP4, LAMA1

Exact source: HP:0007068
